Disease: penile disease
Species: Homo sapiens
Database: Alliance of Genome Resources disease annotations
Description: Pathological processes involving the PENIS or its component tissues.
Identifier: DOID:1529
Synonyms: penile diseases; penis disease; penis diseases
Parent terms: is a male reproductive system disease
Child terms with annotated genes: hypospadias (23); anogenital venereal wart (26); Peyronie's disease (1); Penile Neoplasms (3); priapism (3)
Evidence codes: IEP expression pattern

Associated genes (2):
- BIRC2 (baculoviral IAP repeat containing 2): marker, IEP PMID:20346172
- BIRC3 (baculoviral IAP repeat containing 3): marker, IEP PMID:20346172

Further genes annotated to more specific terms (56):
AR BCL2 CCL20 CCND1 CTLA4 CYP1A1 ESR2 F13A1 FGF10 FGF8 FGFR2 FOS FOXP3 GLI3 GSTM1 GSTT1 HDAC2 HOXA13 HOXD13 HSD3B2 IFNA6 IL10 IL12B IL2 IL21
IL4 IL6 KCTD1 KLRK1 MAMLD1 MDM2 MID1 MIR200C MYD88 NCR1 PDCD1 PPBP PTGES PTPN11 PTPN6 SERPINF1 SMAD3 SRD5A2 TGFB1 TLR2 TLR3 TLR4 TLR7 TLR8 TLR9
TNF TNFRSF18 TOP2A TRIM67 TRIM9 ZEB1
